# GO0015187 glycine transmembrane transporter activity

Organism: Mus musculus
Source: miEAA, miRWalk GO mature

microRNAs (4):
mmu-miR-17-5p, mmu-miR-19b-3p, mmu-miR-26a-5p, mmu-miR-7b-5p
